IMPG1
Homo sapiens, miEAA, miRTarBase mature

microRNAs (15):
hsa-miR-1180-5p, hsa-miR-1231, hsa-miR-1290, hsa-miR-26b-5p, hsa-miR-3167, hsa-miR-378j, hsa-miR-4782-5p, hsa-miR-5581-3p, hsa-miR-5706, hsa-miR-617, hsa-miR-670-3p, hsa-miR-6733-3p, hsa-miR-6839-5p, hsa-miR-7114-3p, hsa-miR-876-5p
